# PRRX2 (paired related homeobox 2)

Organism: Homo sapiens
Source: ChEA3 tissue library, osteoblast
Content: genes co-expressed with the factor in samples of this tissue

Co-expressed genes (300):
SDCBP2, ATOH8, RASA4B, ID3, RPS8P10, FAM110A, RP11-983G14.3, EEF1A1P1, CTD-2574D22.6, NOP56P1, RP11-385M4.3, SST, RPS15P5, POTEJ, GK, RP11-831H9.11, TMEM252, MRPS36P1, RP11-134F2.7, RP11-302M6.4, MTCO1P2, SNRPGP2, PRKAR2B, LPAR4, PROB1,
RP11-169K16.8, TRAT1, DLL4, LA16C-3G11.7, CPXCR1, HMGB1P42, GPR4, HNRNPA1P69, KRT8P18, RPL12P26, GATA2, ADRA1D, RP11-333A23.2, RP11-424C20.2, RP11-805F19.4, MT1B, ZNF536, REN, PSG8, WTAPP1, TSPY5P, AL021546.6, PSG10P, SNRPEP2, RP11-159J3.1,
SINHCAFP3, SLC25A5P1, GLRXP3, RP11-466J24.1, MT1M, NPM1P23, RPL39P5, RP11-345J13.1, EIF4EP3, RASA4DP, TMEM200B, KRT19P1, RPSAP53, SAMD11, LRRC38, RP11-46D6.4, RP11-81A1.3, RPSAP48, AC037459.4, RP11-325O24.5, FAM86JP, STK24P1, RPSAP63, SCN1B, RP11-321N4.5,
PSPC1P2, LCMT2, SPHKAP, PSG5, ATP5F1EP2, PHF5AP1, PAGR1, IVL, TBX2, NOP56P3, RSPO4, RPS16P8, DMRT2, C2orf69P2, CHCHD3P2, HSPD1P15, KB-1090H4.2, EIF4A1P4, FRMD3, HNRNPA1P2, HNRNPCL4, ABHD17AP9, AVP, CASP3P1, CBX1P4,
CTD-2533G20.1, MIMS3P, LCE2B, LINC00265-3P, NDUFB11P1, OR10G5P, PRR13P4, RP1-232L24.2, RP11-170N16.1, RP11-434D2.11, RP11-583F24.6, RP11-598O12.1, RP5-984P4.1, RPL12P48, RPL21P47, RPL30P10, RPL35AP15, RPS26P56, SAPCD2P2, TMEM161BP1, TRBV11-3, ZNF92P2, CTD-2410N18.5, GAL, DAMA-236L13.20,
TUSC1, ID1, TERT, NPM1P45, NEURL1, AC002069.5, AC009065.1, RP11-461G12.2, RP11-815N9.2, MT1X, MYD88, TMED10P2, LGMNP1, ADIRF, CRISP3, MTND1P35, CDC20P1, PSG6, C17orf67, CDC42EP4, RP11-451F20.1, RP1-203P18.1, CYCSP39, CPXM2, CTSL3P,
DYNLL1P6, RP11-262M14.2, RP11-158N24.1, GOT2P3, PSMC1P2, GNB2, RP11-824M15.3, CH17-12M21.1, HMGA1P1, TRHDE, RP3-337H4.6, MRGPRF, EIF2S2P4, RAB4B-EGLN2, RPL23AP97, ATP5PDP1, CYB5R2, RP11-64K12.1, CCDC61, CTD-2073O6.1, CUL1P1, SSTR1, GOT2P2, RASA4, DNAJA1P2,
ACTBP9, AC073900.4, RPS3AP39, RCC2P5, BMPR1AP2, AC018738.2, RARG, MSRA, CTA-351J1.1, OR1A2, KYNUP1, CNN2P1, DUX4L34, SLC35F3, PCDH8, JMJD8, S100A4, CALHM2, F7, MEMO1P3, RP11-18B16.1, SLC25A22, AC096579.13, FCRLA, AC002310.11,
RPS7P14, GRIN2D, MMP1, OXCT2, ZNF672, NEUROD1, NPM1P40, LCE2A, MALL, ELN, AKT1, TNFSF12-TNFSF13, SNAPC2, RP11-274E7.2, GUSB, TAGLN3, FAM86GP, LILRB5, RP11-280O24.3, IRX1, HSP90AA6P, CLTB, AC016739.2, CTD-2545G14.7, NACA3P,
HSPA9P1, RPL3P7, RPS26P43, SEMA3F, NRBF2P1, ISL1, RP11-64K7.1, RPL3P2, EEF1A1P36, RPL5P8, TRIP6, NEFHP1, CTC-232H10.1, APLP2, MMP3, DRAP1, CAMK1G, PTN, RP11-457D20.1, FCRLB, CLDN4, RPL23AP41, HNRNPA1P26, RADIL, UCN2,
RCC1L, HSPB2-C11orf52, RP11-1033H12.3, VPS35P1, RP4-595K12.1, HMGB1P20, OR1L3, RP11-1029M24.1, FAM167A, CIDEB, PSG11, RPS6KA4, RP11-244F12.1, PHB1P3, ACTG1P23, SSBP4, RPL3P3, KIF7, LYPD3, ACTBP2, NCALD, TMA16P1, VAT1L, ADRB2, INSC,
SUCLA2P1, MBOAT1, RPL3P5, HMGB1P47, TUBBP1, RPL13AP2, CBLN2, ALDOAP2, EEF1A1P19, RPL18AP16, ACTG1P12, ALX3, PTBP1P, HBD, RPS6P25, PTGER1, AC007919.18, HUNK, DOCK2, DUX4L50, TRNP1, NPM1P22, GAPDHP68, RP11-175E9.2, TRPV4
